Elmsan1
Mus musculus, miEAA, miRTarBase mature

microRNAs (5):
- mmu-miR-323-3p
- mmu-miR-340-5p
- mmu-miR-590-3p
- mmu-miR-673-5p
- mmu-miR-692
